Disease: Familial retinal arterial macroaneurysm
Species: Homo sapiens
Database: Orphanet rare diseases and associated genes
Description: A rare, genetic cardiac disease characterized by an early onset of retinal artery macroaneurysms formation and concomitant supravalvular pulmonic stenosis, often requiring surgical correction.
Identifier: ORPHA:284247
Parent terms: is a Rare syndrome with cardiac malformations; is a Genetic central nervous system and retinal vascular disease; is a Rare genetic non-progressive retinal vasculopathy; is a Rare central nervous system and retinal vascular disease; is a Rare non-progressive retinal vasculopathy

Associated genes (1):
- IGFBP7 (insulin like growth factor binding protein 7): disease-causing germline mutation(s), PMID:21835307
